nucleoside:sodium symporter activity
Candidozyma auris, Gene Ontology annotations

Enables the transfer of a solute or solutes from one side of a membrane to the other according to the reaction: nucleoside(out) + Na+(out) = nucleoside(in) + Na+(in).

Identifier: GO:0005415
Parent terms: is a nucleoside transmembrane transporter activity; is a solute:sodium symporter activity
Aspect: molecular function
Evidence codes: IEA electronic annotation

Genes annotated directly (1):
- CJI97_003027: enables, IEA
